Organism: Mus musculus
Source: Enrichr library Allen Brain Atlas
Set type: genes expressed above or below the brain average in a brain structure
Resource: http://www.brain-map.org/

Up-regulated or higher (301):
Abcd2, Abl1, Acbd6, Aco1, Adam33, Adamts9, Adra1d, Afap1l1, Aga, Ager, Aggf1, Aifm3, Akap6, Akirin1, Alg6, Alkbh8, Ap4s1, Arhgef25, Arl5c, Arnt, Atf7, Atoh8, Atp1a1, B2m, Baz2a,
Bhlhe40, Bnip3, Brsk1, C10ORF90, C11ORF57, C12ORF71, C17ORF49, C17ORF59, C17ORF96, C19ORF44, C19ORF60, Cacna1b, Cacnb4, Cant1, Ccdc117, Ccdc81, Ccdc86, Cchcr1, CCL21, Ccng1, Cd3e, Cdh12, Cdh20, Cep250, Cep55,
Chit1, Chmp1a, Chrnd, Cirbp, Clec7a, Clps, Clspn, Coch, Col19a1, Commd4, Crnkl1, Csf3r, Cux2, Cwc22, Cyp1a2, Cyrib, Dact2, Dcbld2, Ddx27, Dennd5b, Disc1, Dnajc21, Dnajc8, Dnase2b, Dpp8,
Drp2, Dtwd1, Dusp3, Eed, Efhd2, Eif2b4, Eloc, Entpd5, Esrp1, Exoc8, Eya4, Fam110d, Fam3c, Fat1, Fat3, Fbxl3, Fbxo32, Fgd2, Fgfr1op2, Fgl1, Flii, Flrt1, Foxo3, Fzd2, Gadl1,
Gas2l3, Gask1b, Gca, Gcc1, Gmip, Gpcpd1, Grpr, Gsc2, Gtf2h3, Hao2, Hcfc2, Hdac4, Hddc3, Herpud1, Hes5, Hoxa3, Hoxb2, Hoxc6, Hs6st3, Hsd11b1, Htatip2, Htra3, Igdcc3, Insig2, Insm2,
Irgq, Irx6, Jdp2, Katnal1, Kcnh5, Kcnh7, Kcnq5, Kctd11, KIAA1715, Klk5, Klk9, Lamb3, Larp1, Lasp1, Leng9, Lnpep, LOC100129361, Lrp3, Lrrc57, Ly6e, Macrod2, Mapk10, Meaf6, Med1, Med10,
Mef2b, Mertk, Hgf, Mettl13, Mettl3, Mex3a, Mical3, Mindy4, Mmadhc, Mon1b, Mras, Mrps21, Mtpn, Mtus2, Mylk3, Myo10, Myo9b, Myof, Naa16, Nagk, Nanos2, Ndfip2, Nectin3, Neurl4, Nexn,
Nfatc4, Nqo1, Ntm, Ogfod2, Opn1sw, Oxsm, Pabpn1l, Paics, Pak5, Pakap, Pamr1, Paox, Pars2, Pcdhb12, Pcdhb4, Pcnx2, Pcsk9, Pdgfa, Pdlim7, Pglyrp3, Phrf1, Pigk, Pik3r5, Pir, Pkdrej,
Pak1, Plaur, Plcxd2, Pld4, Polr2k, Polr3h, Ppfia3, Ppm1k, Ppm1l, Prelid2, Prpf40b, Ptn, Qtman, Rad18, Ralbp1, Rbks, Rhbdl3, Rhobtb2, Rnf146, Rnf166, Rorb, Rtl1, Rufy4, Rxrg, Satb1,
Sdk1, Sema4f, Shpk, Slc10a7, Slc25a10, Slc30a4, Slc30a7, Slc49a4, Slc4a11, Slitrk5, Slpi, Soat2, Sort1, Spaca4, Spag5, Spats2l, Sphk2, Spire1, Srr, St14, St6gal2, Stub1, Sumo1, Synpo2l, Sytl2,
Tarbp2, Tbrg1, Tent2, Thbs4, Tmem132d, Tmem14a, Tmem214, Tmem215, Tmprss7, Tnfrsf11a, Tor1aip1, Trak2, Trappc2l, Trim26, Trmt61a, Trpc4ap, Trpm6, Tsen34, Tspan17, Ttc7, Tut1, Tyrobp, Usp10, Utp25, Uvrag,
Vmp1, Vps72, Vps8, Wdr12, Wdr33, Wfdc5, Wnt9a, Wsb2, Wwc2, Yju2, Ykt6, Ypel3, Yy1, Zbed3, Zbtb45, Zc3h6, Zcchc3, Zdhhc2, Zfp281, Zfp366, Zfp637, Zfp647, Zmat5, ZNF226, ZNF236,
ZNF317

Down-regulated or lower (300):
Acadm Acsm4 Actn2 Actr5 Adamts16 Adcy4 Afp Agtrap Ahcyl2 Aida Ak8 Alppl2 Amigo2 Amy2b Anxa2 Apeh Aqp4 Arl10 Arrdc1 Asb10 Atp5pf Awat2 Axin1 Baiap3 Bcs1l
C16ORF62 C19ORF38 C1ql2 C2ORF61 Calhm4 Capn9 Cbx5 Ccdc106 Cd200r1 Cd247 Cd320 Cd69 Cd74 Cdc45 Cdkal1 Cdkn1a Cdkn2c Chd7 Chrm5 Chst2 Cldn12 Clec14a Clic6 Cln6 Clptm1l
Clrn3 Cmtm8 Coq7 Creb3l1 Ctps1 Cyb561d2 Cyp26b1 Cyp2e1 CYP3A7 Dcn Ddc Cr2 Det1 Dkk4 Dlk1 Dnajc19 Dock6 Dpagt1 Dpysl3 Drc11 Efemp2 Elof1 Exoc6 Exosc3 Fabp12
Fads1 Fam184a Fam89b Fank1 Fbxl4 Fbxo17 Fbxo36 Fcgr2b Fchsd2 Fgfr1 Fhl1 Fos Fpgs Frrs1 Fzd8 G3bp1 Gabrp Rgs16 Gdpd2 Get1 Gfra1 Ghr Gli3 Glp1r Glra1
Glra2 Glra3 Gmps Gnat1 Gpr171 Gpr22 Gpt2 Gpx7 Gramd1a Grb10 Grk2 Gtf2a1 Ngb Gzmk Hcrtr1 Hdc Higd1a Hmga1 Hopx Hormad1 Hspb8 Htr2c Hydin Igf2 Il13ra1
Il17rb Il17rc Il18rap Il4 Insl5 Ints4 Iqcf5 Itga3 Jarid2 Jun Junb Kcnd3 Kcne3 Kcnh8 Klhl1 Klkb1 Krt81 Ldlr Leo1 Lep Lhfpl3 Lmx1b Lrig1 Magel2 Masp2
Mc3r Mep1b Mfng Mfsd2a Mfsd6l Mgmt Micall2 Mki67 Mkrn1 Mlc1 Mmp15 Mob3b Mogat1 Mtm1 Mtrr Myl12b N4bp2 Nab2 Naga Naglu Nek5 Nrf1 Nfil3 Nfu1 Nkiras2
Nol7 Nt5e Nts Nup37 Ocstamp Odad4 Odf2l Odf4 OR1I1 Or1m1 Pabpc4 Padi2 Pappa Parvg Pcdhb1 Pdlim2 Pigt Pjvk Pla2g12a Plek2 Poc1b Pofut2 Ppp2r2b Ppp4c Prkn
Prmt2 Prr18 Prrx2 Prss42 Ptges3l Pym1 Rai14 Rftn1 Rgs3 Rhof Rimklb Rnf128 Rpain Rpl3l Rps24 Rpusd4 S100a16 Samd14 Sass6 Scand1 Scara5 Sebox Sema4d SERPINB1 Serpinf1
Serping1 Wbp4 Sft2d2 Shd Shisal1 Sla2 Slc11a2 Slc13a3 Slc18a1 Slc25a24 Slc29a1 Slc2a4 Slc35b2 Slc39a12 Slc5a2 Slc5a3 Smoc1 Smpd2 Smtn Sntb1 Snx20 Snx4 Sparc Spata22 Sprr3
Ssbp1 Stat3 Styxl1 Styxl2 Suv39h2 Syt10 Syt4 Sytl3 Tafa4 Tex11 Th Thumpd1 Tjp3 Tmem106c Tmem14c Tmem176a Tmem184b Tmub1 Tmx1 Tppp3 Trim56 Tspan8 Ttk Tube1 Tulp4
Tyr Ube2v2 Ubqlnl Ucp2 Ufc1 Ufsp1 Unc119 Ung Usp50 Uts2 Vat1l Vav1 Vegfd Vil1 Vwce Wdr31 Wee2 Wnt2b Wwtr1 Zcchc12 Zfp263 Zfp423 Zic5 Zng1 Zxdc

Gene list: Primary somatosensory area, mouth, layer 5
